microRNA set: PYGO2
Species: Homo sapiens
Database: miEAA, miRTarBase mature

microRNAs (17):
hsa-miR-152-5p, hsa-miR-7162-5p, hsa-miR-597-3p, hsa-miR-3155b, hsa-miR-659-3p, hsa-miR-484, hsa-miR-670-3p, hsa-miR-516b-3p, hsa-miR-516a-3p, hsa-miR-6893-3p, hsa-miR-5002-5p, hsa-miR-3155a, hsa-miR-370-3p, hsa-miR-2115-5p, hsa-miR-218-1-3p, hsa-miR-182-3p, hsa-miR-320a-3p
